Organism: Homo sapiens
Source: GTRD 20.06
Method: at least one ChIP-seq meta-cluster of the factor in the promoter, -1000 to +100 bp from the transcription start site

Bound genes (2575):
A1BG, AAAS, AARS2, ABCA17P, ABCA3, ABCB9, ABCC5, ABHD13, ABHD17A, ABHD17B, ABITRAM, ABR, ABT1, AC002401.3, AC002470.1, AC004771.3, AC004832.4, AC004854.2, AC004908.2, AC005696.1, AC005789.1, AC006238.1, AC006482.1, AC007114.2, AC007656.2,
AC007686.3, AC008406.3, AC008572.1, AC008608.2, AC008655.2, AC008735.2, AC009061.1, AC009309.1, AC009961.1, AC010280.1, AC010336.1, AC010463.2, AC011445.2, AC011815.1, AC017100.1, AC018653.1, AC022146.2, AC022509.3, AC022511.1, AC022523.1, AC022537.1, AC026191.1, AC026691.1, AC027796.1, AC064807.3,
AC068389.2, AC068790.6, AC073957.2, AC078802.1, AC079414.3, AC083801.2, AC083880.1, AC084018.1, AC092068.1, AC092720.1, AC093620.1, AC096920.1, AC097532.2, AC099684.3, AC100835.1, AC103739.1, AC104116.1, AC106789.1, AC109597.2, AC113398.2, AC118553.1, AC121338.2, AC121761.2, AC121764.1, AC134043.2,
AC134682.1, AC135048.3, AC135457.1, AC139530.1, AC244453.2, AC245014.1, AC245014.3, ACAP2, ACAP3, ACAT2, ACBD5, ACCS, ACE, ACO1, ACOT7, ACOT9, ACP1, ACP7, ACTBL2, ACVR1, ADAM10, ADAM22, ADAMTS15, ADAMTS20, ADAMTS7,
ADAMTS7P1, ADAR, ADARB1, ADCK1, ADCK2, ADGRA2, ADGRE2, ADGRL1, ADH5, ADNP2, ADORA2A, ADPGK, ADPRM, AF001548.2, AFF1, AFG1L, AGAP3, AGBL3, AGBL5, AGFG1, AGK, AGK-DT, AGMAT, AGPAT2, AGPAT3,
AHCTF1, AHNAK, AHNAK2, AHRR, AHSA1, AIMP1, AK2, AK3, AK5, AKAP1, AKAP1-DT, AKAP10, AKAP11, AKAP9, AKIP1, AKR1B1, AKT2, AL008721.2, AL022334.2, AL034374.1, AL049648.1, AL080276.2, AL096828.3, AL117335.1, AL121890.2,
AL135787.1, AL136301.1, AL137060.3, AL138831.1, AL139288.1, AL160291.1, AL160411.1, AL353801.3, AL355001.2, AL357033.3, AL390718.1, AL392046.1, AL442128.2, AL449266.1, AL449423.1, AL512625.2, AL591845.1, AL645608.8, AL662791.1, AL663074.1, ALDH3A1, ALG2, ALG5, ALKBH2, ALKBH5,
ALOX5, ALOXE3, AMOTL2, ANGPTL6, ANK2, ANKDD1B, ANKFY1, ANKHD1, ANKIB1, ANKRD10, ANKRD13C, ANKRD13C-DT, ANKRD17, ANKRD20A8P, ANKRD24, ANKRD28, ANKRD34A, ANKRD36, ANKRD36B, ANKRD36C, ANKRD42, ANKRD42-DT, ANKRD44, ANKRD49, ANKS1B,
ANKS3, ANO6, ANTKMT, ANXA11, ANXA2, AP000777.2, AP000997.3, AP001178.1, AP001363.2, AP002907.1, AP003068.1, AP006621.1, AP1S3, AP3B1, AP5S1, APBB2, APC, APEH, APH1A, APOBEC3F, APOLD1, APP, APP-DT, APPL1, ARB2A,
ARF6, ARHGAP10, ARHGAP15, ARHGAP26, ARHGAP29-AS1, ARHGAP31-AS1, ARHGAP32, ARHGAP33, ARHGAP4, ARHGEF16, ARHGEF17, ARHGEF19, ARHGEF26-AS1, ARHGEF39, ARHGEF7, ARID1A, ARID1B, ARID5B, ARL4A, ARL6IP5, ARL8B, ARPC1B, ASPHD1, ASXL3, ATAT1,
ATCAY, ATF1, ATF7IP, ATG2A, ATG4A, ATIC, ATL2, ATN1, ATP2B1, ATP2B4, ATP2C1, ATP5F1E, ATP5MF, ATP5MF-PTCD1, ATP5PB, ATP6AP1, ATP6V1F, ATP8B3, ATPAF1, ATXN7L1, AURKAIP1, AURKB, AXIN2, AZIN2, B3GALNT2,
B3GALT6, B3GNT4, B3GNT6, B4GALT3, B4GALT6, BAG6, BAHD1, BARD1, BAZ2A, BBLN, BBS10, BCAR1, BCCIP, BCKDHB, BCL11A, BCL2, BCL2L2, BCL2L2-PABPN1, BCL3, BCR, BEND3, BHLHE40-AS1, BIRC2, BIRC6, BIRC7,
BLOC1S1, BLOC1S3, BLVRA, BMI1, BMP1, BMP8A, BMP8B, BMS1, BNC1, BNC2, BOD1L1, BORCS8, BPNT2, BPTF, BRCA1, BRD2, BRD4, BRF2, BRI3, BRPF3, BSG, BTAF1, BTBD2, BTF3, BTG2,
BTG2-DT, BTK, BTN2A2, C10orf53, C11orf68, C14orf132, C14orf39, C17orf75, C19orf81, C1orf105, C1orf159, C1orf216, C1orf50, C1orf56, C1orf74, C21orf58, C2orf42, C2orf76, C4orf51, C6orf47, C7orf25, C8orf33, C9orf85, CA13, CA4,
CA5BP1, CAB39, CABLES2, CACNA1A, CACNA1D, CACNB2, CAD, CADM1, CAGE1, CALB1, CALML6, CAMKK1, CAMTA2, CAND2, CANT1, CAPN1, CAPN1-AS1, CAPN5, CAPN9-AS1, CAPNS1, CAPS2, CAPZB, CARD10, CARD14, CARD8,
CARD8-AS1, CARHSP1, CASC18, CASC9, CASKIN2, CASP2, CASP7, CASP8, CASP9, CAST, CASTOR3P, CATIP-AS2, CATSPER2P1, CBR3-AS1, CBX4, CC2D1A, CCDC107, CCDC127, CCDC159, CCDC171, CCDC192, CCDC61, CCDC7, CCDC80, CCDC85C,
CCDC88B, CCDC92, CCDC92B, CCIN, CCL4, CCN5, CCNA1, CCNB1, CCNE1, CCNJL, CCNL2, CCNO, CCNO-DT, CCR10, CCZ1, CD72, CD81, CDC14A, CDC37, CDC37L1, CDC37L1-DT, CDC40, CDC42BPA, CDC42EP4, CDC42SE2,
CDCA5, CDH16, CDH24, CDH3, CDH4, CDHR3, CDK16, CDK19, CDKL1, CDKL3, CDKN2A, CDKN2B-AS1, CDKN2C, CDT1, CEACAM16-AS1, CEBPA, CEBPA-DT, CEBPG, CEBPZ, CEND1, CENPN, CEP120, CEP170, CEP290, CEP76,
CERCAM, CEROX1, CERS1, CETN3, CETN3-AS1, CFAP119, CFAP157, CFAP20, CFAP206, CFAP298, CFAP298-TCP10L, CFAP92, CFL1, CFL2, CHD3, CHD8, CHD9, CHEK2, CHGB, CHI3L2, CHORDC1, CHST3, CHST8, CHSY1, CHUK,
CIAO3, CIART, CIBAR1, CIT, CIZ1, CLCC1, CLCN3, CLDN4, CLEC2D, CLHC1, CLK3, CLSTN1, CLTB, CLUH, CLUL1, CMC1, CMC2, CMKLR1, CNIH2, CNNM2, CNOT11, CNOT6, CNPPD1, CNR1, CNTNAP1,
CNTNAP2, COA5, COASY, COBLL1, COG1, COG8, COL17A1, COL18A1, COL21A1, COLGALT1, COMMD10, COMMD2, COMMD6, COPB1, COPS3, COPS5, COPS7B, COQ10B, COQ8B, CORO1C, COX15, COX8CP1, CPB2-AS1, CPLX2, CPNE2,
CPNE3, CPOX, CPSF3, CPT2, CPVL, CRACR2B, CREB3, CREB3L2, CREB3L4, CREB5, CREM, CRHR1, CRIP2, CRIP3, CRISPLD2, CRKL, CRLF2, CROCCP3, CRTAP, CRYM, CRYZL1, CSF1, CSF3R, CSK, CSNK1D,
CSNK1E, CSPG5, CSPP1, CSTBP1, CSTF3, CSTF3-DT, CTDSPL2, CTH, CTNNA1, CTSH, CUBNP2, CUEDC2, CUL4A, CUL5, CUL9, CUTC, CUX1, CYB561D2, CYB5R3, CYP2J2, CYRIB, D2HGDH, DAZAP1, DBI, DBP,
DBR1, DCAF10, DCAF12, DCBLD2, DCLRE1C, DCPH1, DCTD, DCTN6-DT, DCUN1D2, DCXR, DCXR-DT, DDB1, DDC, DDX11L10, DDX19A, DDX19A-DT, DDX39B, DDX39B-AS1, DDX46, DDX51, DDX52, DDX59, DECR2, DEF8, DEGS2,
DENND11, DENND2A, DENND2B, DENND4A, DENND4C, DEPDC1, DERA, DGCR8, DHH-AS1, DHPS, DHRS13, DHRS7B, DHRS9, DHTKD1, DHX37, DHX38, DIAPH3, DIS3, DIS3L, DIS3L-AS1, DISC1, DISP2, DISP3, DKK2, DLG1,
DLG3, DLGAP4, DLST, DMTF1, DMXL1, DNAH10, DNAH7, DNAJB1, DNAJB4, DNAJC1, DNAJC10, DNAJC11, DNAJC14, DNAJC16, DNAJC25, DNAJC25-GNG10, DNLZ, DNM1, DNM2, DNMBP, DOCK6, DOCK7, DOCK7-DT, DOHH, DONSON,
DOP1B, DPH6, DPH6-DT, DPP3, DPP8, DPY19L3, DPY19L3-DT, DPY19L4, DRAP1, DRC3, DRC9, DTD1, DTNB, DTWD1, DTX3L, DUS1L, DUSP1, DUSP16, DUT, DUT-AS1, DVL1, DYNC2H1, DYNLL1, DYRK4, EBAG9,
EBNA1BP2, ECI2, ECI2-DT, EDRF1-DT, EEA1, EEF1A1, EFEMP2, EFHD2, EFNA2, EHBP1, EIF6, ELOA-AS1, ELOC, ELOVL1, ELOVL5, ELP1, ELP3, EMC10, EMP2, EMX2, EMX2OS, ENC1, ENPP3, ENSG00000111850, ENSG00000141858,
ENSG00000144455, ENSG00000156273, ENSG00000158747, ENSG00000163156, ENSG00000163602, ENSG00000169093, ENSG00000170919, ENSG00000172014, ENSG00000176124, ENSG00000176700, ENSG00000182257, ENSG00000186184, ENSG00000186448, ENSG00000188365, ENSG00000196295, ENSG00000197182, ENSG00000203709, ENSG00000204860, ENSG00000205534, ENSG00000213735, ENSG00000214646, ENSG00000215464, ENSG00000215486, ENSG00000215790, ENSG00000215878,
ENSG00000217801, ENSG00000219491, ENSG00000223475, ENSG00000223508, ENSG00000223734, ENSG00000223745, ENSG00000223815, ENSG00000225138, ENSG00000225979, ENSG00000226580, ENSG00000226747, ENSG00000226856, ENSG00000226912, ENSG00000227492, ENSG00000228065, ENSG00000228453, ENSG00000228624, ENSG00000228667, ENSG00000228782, ENSG00000229086, ENSG00000229862, ENSG00000229931, ENSG00000229970, ENSG00000231027, ENSG00000231188,
ENSG00000231304, ENSG00000231584, ENSG00000231622, ENSG00000232298, ENSG00000232412, ENSG00000233509, ENSG00000233797, ENSG00000233825, ENSG00000233836, ENSG00000234076, ENSG00000234350, ENSG00000234571, ENSG00000234685, ENSG00000234789, ENSG00000234967, ENSG00000235032, ENSG00000235214, ENSG00000235319, ENSG00000235494, ENSG00000236056, ENSG00000237646, ENSG00000237663, ENSG00000240052, ENSG00000241990, ENSG00000243766,
ENSG00000244167, ENSG00000244239, ENSG00000244513, ENSG00000244573, ENSG00000244619, ENSG00000245112, ENSG00000245552, ENSG00000246263, ENSG00000248227, ENSG00000249031, ENSG00000249069, ENSG00000249494, ENSG00000249514, ENSG00000250222, ENSG00000251508, ENSG00000253266, ENSG00000253817, ENSG00000254610, ENSG00000254732, ENSG00000254779, ENSG00000254929, ENSG00000255054, ENSG00000255145, ENSG00000255517, ENSG00000255947,
ENSG00000256448, ENSG00000256825, ENSG00000256861, ENSG00000257169, ENSG00000257355, ENSG00000257681, ENSG00000257800, ENSG00000258186, ENSG00000258311, ENSG00000258507, ENSG00000258741, ENSG00000258752, ENSG00000258924, ENSG00000258957, ENSG00000259068, ENSG00000259347, ENSG00000259354, ENSG00000259424, ENSG00000259522, ENSG00000259595, ENSG00000259609, ENSG00000259712, ENSG00000260123, ENSG00000260282, ENSG00000260352,
ENSG00000260411, ENSG00000260657, ENSG00000260774, ENSG00000260778, ENSG00000260806, ENSG00000260927, ENSG00000261067, ENSG00000261202, ENSG00000261332, ENSG00000261471, ENSG00000262587, ENSG00000262660, ENSG00000263212, ENSG00000264300, ENSG00000266989, ENSG00000267001, ENSG00000267002, ENSG00000267340, ENSG00000267475, ENSG00000267642, ENSG00000267751, ENSG00000267760, ENSG00000268750, ENSG00000269139, ENSG00000269486,
ENSG00000269741, ENSG00000270412, ENSG00000270982, ENSG00000271099, ENSG00000271784, ENSG00000271918, ENSG00000272104, ENSG00000272438, ENSG00000272562, ENSG00000272657, ENSG00000272710, ENSG00000272894, ENSG00000273155, ENSG00000273537, ENSG00000274430, ENSG00000274760, ENSG00000275198, ENSG00000276609, ENSG00000276784, ENSG00000277444, ENSG00000277468, ENSG00000277830, ENSG00000278863, ENSG00000278949, ENSG00000279086,
ENSG00000279161, ENSG00000279212, ENSG00000279259, ENSG00000279329, ENSG00000279428, ENSG00000279599, ENSG00000279691, ENSG00000279799, ENSG00000279877, ENSG00000280073, ENSG00000280367, ENSG00000280893, ENSG00000280987, ENSG00000281010, ENSG00000282996, ENSG00000283010, ENSG00000283224, ENSG00000283580, ENSG00000283635, ENTREP3, ENY2, EOGT, EOLA1, EOLA1-DT, EP300-AS1,
EP400, EPHA4, EPHA5, EPHA5-AS1, EPHB6, EPIST, EPN1, EPN2, EPX, ERBB2, ERBB3, ERBB4, ERC2, ERCC1, ERCC3, ERGIC1, ERLIN1, ERO1B, ESPN, ESYT2, ETFBKMT, ETS2, EXD2, EXD3, EXOC2,
EXOC7, EXOSC2, EXOSC3, EYA2, EYA4, EZH2, F11R, FABP5P3, FADS1, FADS2, FAF1, FAF2P1, FAM111A-DT, FAM131A, FAM133B, FAM156A, FAM163B, FAM21EP, FAM221A, FAM227B, FAM86MP, FAN1, FANCA, FANCM, FANK1,
FANK1-AS1, FARP1, FAT4, FAXC, FAXDC2, FBLN5, FBRS, FBXL17, FBXL19, FBXL2, FBXL5, FBXO31, FBXO33, FBXO34, FBXO34-AS1, FBXO36, FBXO45, FBXW8, FBXW9, FCHO1, FDX1, FDXR, FEM1B, FER, FES,
FGF5, FGFBP3, FGFR1, FGGY, FHL1, FILIP1, FKBP3, FLJ46284, FMN1, FNBP1, FNDC10, FNDC4, FNTA, FOS, FOSL1, FOXA1, FOXJ3, FOXN1, FRMD3, FRMD5, FRMD7, FRS2, FSIP2, FST, FSTL1,
FTO, FUBP1, FUCA2, FURIN, FUS, FUT6, FXN, FXYD5, GABBR1, GADD45G, GALK1, GALNT11, GALNTL5, GALT, GAPDH, GARIN5A, GARS1, GAS5, GAS6, GAS7, GATAD2A, GATB, GCHFR, GCLC, GCM1,
GCNT1, GDPD5, GEMIN5, GFER, GFI1, GFM1, GFOD1, GGH, GGNBP2, GGT1, GHDC, GHITM, GIN1, GINS3, GIPC1, GIPC2, GLCE, GLG1, GLI3, GLIPR1L1, GLIS2, GLYR1, GM2A, GMEB2, GMFG,
GMPPA, GNAL, GNAZ, GNG10, GNG11, GNG12-AS1, GNPDA1, GNPDA2, GNS, GOLPH3L, GOPC, GPAM, GPATCH2, GPATCH3, GPATCH4, GPIHBP1, GPM6A, GPR137C, GPR146, GPR157, GPR3, GPR37, GPR39, GPRIN1, GPS2,
GPX8, GRAMD1C, GRAMD2B, GREB1L, GREB1L-DT, GRHL3, GRIN3B, GRK3-AS1, GRK6, GRM8, GRPEL2, GRSF1, GSK3B, GSK3B-DT, GSTCD, GSTP1, GTF2B, GTF2E2, GTF2F2, GTF2H1, GTF2H2C, GTF3C3, GTPBP1, GTPBP2, GTPBP3,
GULP1, GUSBP2, H2AC17, H2BC17, H3-3A, H3C12, H3C13, H3C9P, HACD1, HACE1, HACL1, HAUS8, HCG15, HCP5, HDAC2, HDAC4, HDAC4-AS1, HDAC5, HDHD5, HDHD5-AS1, HEATR3, HEATR9, HEBP2, HECTD1, HECTD2,
HECW2, HEMK2, HERC1, HERC3, HERC5, HES1, HES2, HESX1, HEXB, HEY1, HIF1A-AS3, HINT1, HINT3, HIPK1, HIPK1-AS1, HIVEP1, HIVEP3, HLA-DPA1, HLA-DPB1, HLCS, HLTF, HMCES, HMGB3, HMGN1, HMGN3,
HMGN3-AS1, HMSD, HNRNPF, HNRNPH3, HNRNPK, HNRNPL, HNRNPM, HNRNPUL2, HNRNPUL2-BSCL2, HOMER1, HOOK2, HOXA10-AS, HOXA13, HOXA7, HOXB6, HOXB9, HOXC4, HOXD10, HPS5, HRAS, HS3ST3A1, HS3ST5, HSBP1L1, HSD11B1L, HSD17B6,
HSF2BP, HSP90AA1, HSPA4, HSPA8, HSPB8, HSPBAP1, HSPG2, HUS1, HYAL2, IBTK, ICA1, ICAM4, ICE1, ID1, ID2, ID2-AS1, ID4, IDI1, IDI2-AS1, IFFO2, IFNAR1, IFRD1, IFT56, IFT74, IGDCC4,
IGSF11, IL15, IL6R, ILDR2, IMMT, IMPDH1, INCENP, ING1, ING3, INO80B, INO80B-WBP1, INPP4B, INPP5J, INTS10, INTS12, INTS2, INTS6, INTS6-AS1, INTS6L, INTS6L-AS1, IPO11, IPO4, IPO8, IQGAP2, IRX6,
ISOC1, ISY1, ISY1-RAB43, ITGA7, ITGAE, ITGB1BP1, ITGB5, ITPKC, IZUMO4, JAG1, JARID2, JARID2-AS1, JOSD2, JPH4, JPX, JTB, JTB-DT, KANK3, KAT2B, KAT6A, KATNA1, KAZALD1, KAZN, KBTBD11, KCNA1,
KCNAB3, KCNB2, KCNH2, KCNJ2, KCNJ2-AS1, KCNK13, KCNMA1, KCNS3, KCNV1, KDM3A, KIAA1217, KIAA1586, KIF13A, KIF16B, KIF17, KIF21A, KIF2A, KIFC2, KLF6, KLHL2, KLHL20, KLHL27, KLHL5, KLHL8, KLK9,
KMT2C, KMT5B, KNTC1, KPNA1, KPNA3, KRIT1, KRT19P2, KRT5, KSR1, KYAT3, LAD1, LAMA3, LAMB1, LAPTM4A, LAPTM4B, LARP4, LARP7, LARS1, LARS2, LASP1, LBX1-AS1, LCA5L, LCMT1, LCMT1-AS1, LCORL,
LDLRAP1, LGALS3BP, LIAS, LIFR, LIG4, LIMD2, LIN28B-AS1, LIN37, LINC00240, LINC00466, LINC00857, LINC00921, LINC00933, LINC00937, LINC01010, LINC01091, LINC01547, LINC01569, LINC01600, LINC01607, LINC01730, LINC01762, LINC01767, LINC01775, LINC01833,
LINC01962, LINC02412, LINC02729, LINC02901, LINGO1, LIPA, LIPT1, LMBR1, LMF1, LMF2, LMNA, LMNTD2-AS1, LOC100130612, LOC100422106, LOC100422399, LOC100422549, LOC100507053, LOC101927708, LOC101929536, LOC105371062, LOC105373346, LOC112268173, LOC124900275, LOC124900414, LOC124903372,
LOC124903852, LOC124904411, LOC124904542, LOC124904695, LOC124904890, LOC124905119, LOC124906380, LOC645967, LOC729732, LPAR1, LPAR3, LPCAT4, LPIN1, LRBA, LRP1, LRP1B, LRRC20, LRRC37A5P, LRRC37B, LRRCC1, LRRN1, LSM8, LSR, LTBP3, LTBP4,
LTN1, LUC7L2, LYNX1, LYPD6B, LYPLAL1, LYPLAL1-DT, LYRM7, LYSMD1, LYSMD2, LYST, LZTR1, MACF1, MACIR, MACROH2A1, MAD1L1, MAD2L1BP, MAEL, MAGOHB, MAMDC4, MANBAL, MANEAL, MANF, MAP1B, MAP1LC3B, MAP2K7,
MAP3K10, MAP3K2, MAP3K2-DT, MAP3K7, MAP3K9, MAP3K9-DT, MAP4K1, MAP4K1-AS1, MAP4K5, MAP9, MAPK10, MAPK8IP1, MAPK8IP3, MARCHF4, MARCHF7, MARCHF8, MARK2, MARVELD1, MAT2B, MATR3, MAX, MB, MCC, MCCC1, MCF2L2,
MCM3, MCMBP, MCOLN3, MCPH1-DT, MDC1, MDM2, MECP2, MED12L, MED23, MED24, MED4, MED8, MEF2A, MEGF6, MEIS2, MERTK, Metazoa_SRP, METTL15, METTL9, MEX3A, MGAT1, MGAT5, MGC12916, MHENCR, MIAT,
MIB2, MICALL1, MICU3, MIF4GD, MIF4GD-DT, MIPEP, MIR124-1HG, MIR148A, MIR150, MIR1538, MIR3162, MIR340, MIR3613, MIR3621, MIR3666, MIR3928, MIR4466, MIR4510, MIR4522, MIR4665, MIR4669, MIR4692, MIR4757, MIR5091, MIR548AL,
MIR5689HG, MIR5696, MIR574, MIR615, MIR6750, MIR6827, MIR6853, MIR7974, MIR9-3HG, MKRN1, MLKL, MLNR, MLX, MLXIPL, MN1, MNT, MOB3A, MOB4, MON1B, MORC4, MOSMO, MPP1, MPPED2, MPV17L2, MRE11,
MRM2, MRPL12, MRPL18, MRPL20-AS1, MRPL35, MRPL36, MRPL38, MRPL42, MRPS26, MRPS27, MRPS30, MRPS6, MRPS9-AS1, MRRF, MSANTD3, MSL2, MTA1, MTA1-DT, MTCH2, MTCL1, MTERF1, MTFMT, MTG1, MTIF2, MTNAP1,
MTND4P28, MTND5P30, MTO1, MTPAP, MTUS1, MTX2, MUTYH, MVD, MYBL1, MYBPC2, MYC, MYCBP2, MYDGF, MYH10, MYH11, MYH9, MYH9-DT, MYL6, MYL6B, MYO15A, MYO18A, MYO19, MYO1A, MYO9A, MYOM2,
MYPOP, MYRIP, MZT2B, N4BP1, N4BP2L1, N4BP2L2, NAA10, NAA20, NAA35, NAA60, NACA, NADK, NAE1, NAMPT, NAMPT-AS1, NAT14, NAT2, NAV2, NBN, NBPF9, NBR1, NBR2, NCAM1, NCAM1-AS2, NCAPH,
NCAPH2, NCKAP1L, NCKIPSD, NCOA7, NCOR1, NDUFAF7, NDUFB9, NDUFC2, NDUFC2-KCTD14, NDUFV3, NEK2, NEK2-DT, NEK3, NEK4, NELFCD, NEMP2, NEMP2-DT, NEO1, NEPRO-AS1, NEU3, NEXN, NFAT5, NFATC3, NFIA-AS1, NFIC,
NFKBIA, NFRKB, NFYC, NGEF, NHLRC3, NIN, NIPA1, NKAIN2, NKAPP1, NKRF, NME5, NMRAL1, NMRK1, NOC4L, NOCT, NOD1, NOL10, NOL6, NOL9, NOLC1, NOTCH4, NOXA1, NPEPPS, NPEPPSP1, NPHP4,
NPNT, NPRL2, NPTN, NPW, NR1H2, NRAV, NRBP1, NRF1, NRIP3-DT, NRP1, NRTN, NSD2, NSFL1C, NSMCE3, NT5M, NTF3, NTHL1, NTMT1, NUDCD1, NUDT1, NUDT14, NUDT18, NUDT19, NUDT2, NUDT3,
NUDT9, NUP153, NUP50, NXNL2, NXPE3, OBSL1, ODAD1, OLA1, OLFML2B, OLIG1, OR13J1, OSBPL10, OSBPL1A, OSBPL9, OSGIN2, OSTF1, OTOG, OTUB1, OTUD7B, OTULIN, OTULIN-DT, OVOL2, OVOS2P, P2RX2, P2RX6,
P3H1, PACC1, PAK3, PANX1, PAPOLA, PAPSS1, PAPSS2, PAQR9, PAQR9-AS1, PARD6B, PARK7, PARP1, PARP9, PAWR, PAWRP1, PBK, PCBD2, PCDH15, PCDH9, PCID2, PCLAF, PCNT, PCNX2, PCNX4-DT, PCOLCE,
PCOLCE-AS1, PCSK2, PDE4D, PDE6D, PDE8A, PDF, PDGFA, PDIA3, PDS5B, PDSS1, PDX1, PDXDC1, PDXK, PDZD2, PDZD8, PEMT, PER2, PEX12, PEX5, PFAS, PFKL, PFKM, PGAP1, PGAP4, PGBD5,
PGM2L1, PGRMC2, PHAX, PHF23, PHKA2, PHRF1, PHYHIP, PIBF1, PICALM, PICK1, PIGC, PIGV, PIGW, PINK1, PIP4P2, PIP5K1B, PITHD1, PITPNC1, PITX1, PITX2, PITX3, PKIG, PLA2G15, PLAA, PLEC,
PLEK2, PLEKHA4, PLEKHA8P1, PLEKHB1, PLEKHF1, PLEKHF2, PLEKHG2, PLEKHM3, PLEKHO1, PLK3, PLLP, PLPP2, PLPP5, PLSCR4, PLXNB1, PNKP, PNPLA6, PNRC1, POFUT3, POGK, POLD1, POLDIP2, POLH, POLM, POLR1F,
POLR2D, POLR2J3-UPK3BL2, POLR3B, POLR3GL, POM121, POM121C, PPA1, PPARG, PPARGC1B, PPFIA3, PPHLN1, PPIB, PPIC, PPIL3, PPIP5K2, PPM1B, PPM1F, PPM1H, PPP1CB, PPP1R26, PPP2CB, PPP6R1, PRDM4, PRDX6, PRELID3A,
PRICKLE3, PRIM1, PRKCH, PRKD1, PRKD2, PRMT3, PRMT8, PRMT9, PRNP, PROCA1, PROSER1, PRP4K, PRPF18, PRRC2C, PRRT2, PRRT3-AS1, PRSS12, PRSS35, PRSS51, PRUNE1, PSAPL1, PSD3, PSEN1, PSMA3, PSMB9,
PSMD10, PSME1, PSMG3, PSMG3-AS1, PTBP1, PTCD1, PTEN, PTGER4, PTGES2, PTOV1, PTOV1-AS1, PTP4A3, PTPA, PTPN13, PTPN4, PTTG1IP, PURA, PURB, PUSL1, PXDC1, PXMP2, PXMP4, QPCT, QSOX1, RAB11A,
RAB20, RAB2B, RAB6A, RABEP1, RABL3, RACK1, RAD23B, RAD51, RAD51-AS1, RAET1E, RAI14, RANBP1, RANBP9, RAP1A, RAP2A, RARA, RASL11A, RASSF4, RAVER1, RBM18, RBM26, RBM27, RBM27-POU4F3, RBM45, RBM47,
RBMS3, RBMS3-AS2, RBMS3-AS3, RBMXL1, RBPJ, RCBTB1, RCC1, RCOR1, RCOR3, RDH10, RDM1, RERE, RESF1, RETREG2, REV3L, REX1BD, REXO2, REXO4, RFC3, RFTN1, RFX4, RGCC, RGL2, RGMA, RGR,
RGS12, RGS3, RHBDD2, RHBDF2, RHEB, RHOBTB2, RHOC, RHOG, RHOT1, RHOU, RIF1, RILPL2, RIMKLB, RIOK1, RIPK4, RMC1, RMDN1, RMI1, RMND1, RMND5A, RMND5B, RMP64, RMRP, RN7SKP250, RN7SL521P,
RN7SL832P, RNA5SP353, RNA5SP531, RND1, RNF128, RNF145, RNF149, RNF185, RNF19A, RNF20, RNF215, RNF24, RNF32, RNF32-DT, RNF4, RNF40, RNF43, RNPS1, RNU1-101P, RNU2-37P, RNU5A-1, RNU6-1161P, RNU6-1340P, RNU6-312P, RNU6-7,
RNU6-925P, RNVU1-14, RNVU1-15, RNVU1-27, RNVU1-2A, ROPN1L, RORA, RP1L1, RPEL1, RPGR, RPGRIP1L, RPIA, RPL19P3, RPL24, RPL27A, RPL35A, RPL36A, RPL36A-HNRNPH2, RPL7, RPL9, RPP38, RPP38-DT, RPRD1A, RPS10, RPS10-NUDT3,
RPS12P20, RPS15A, RPS19, RPS20P17, RPS27A, RPS3, RPS6KA1, RPS6KL1, RPS7, RRAGA, RRAGC-DT, RREB1, RRM2B, RRN3P1, RRP1B, RSAD1, RSPH3, RSRC2, RTN4, RUFY1-AS1, RUFY4, RUVBL1-AS1, RXRB, RXRG, S100A4,
SAC3D1, SAMD11, SAMD4B, SAMM50, SATB2, SAXO1, SAYSD1, SCAND3, SCAND3-AS1, SCD, SCN3B, SCN4B, SCO1, SCYL3, SDCCAG8, SDF2L1, SDF4, SDHA, SDK2, SEC22B, SEC23IP, SEC24D, SEC31A, SEC61B, SEL1L,
SELENOH, SELENON, SELENOOLP, SEMA4B, SEMA6A, SEMA6A-AS2, SEMA7A, SENP1, SENP8, SEPTIN10, SEPTIN11, SEPTIN9, SERINC5, SERTAD2, SETBP1, SETD1A, SETD4, SETMAR, SFMBT2, SGCA, SGO1, SGTA, SH2D3C, SH2D5, SH3BGR,
SH3PXD2A, SH3RF2, SH3YL1, SHD, SHISA5, SHKBP1, SIK2, SIL1, SIRAL2, SIRPA, SIRT1, SIRT6, SIX4, SKA1, SKP1, SLAIN1, SLC10A7, SLC12A2, SLC12A2-DT, SLC15A3, SLC15A4, SLC16A1, SLC1A4, SLC22A31, SLC22A5,
SLC25A38, SLC25A53, SLC26A2, SLC27A5, SLC29A1, SLC31A2, SLC33A1, SLC35A2, SLC35A3, SLC35B2, SLC35E2B, SLC36A3, SLC37A3, SLC38A6, SLC39A1, SLC39A10, SLC39A13, SLC39A14, SLC39A3, SLC39A7, SLC3A2, SLC49A4, SLC4A9, SLC5A3, SLC61A1,
SLC66A3, SLC7A2, SLC8A2, SLC9A3-OT1, SLC9A6, SLC9B1, SLC9D1, SLCO2A1, SLCO4A1, SLCO4C1, SLIT1, SLX9, SMAD2, SMAD3, SMARCC1, SMARCD2, SMARCE1, SMCO4, SMG1, SMG1P3, SMG1P5, SMG7, SMG7-AS1, SMIM10, SMIM26,
SMNDC1, SMO, SMPD4, SMPDL3A, SNAP25, SNAP47, SNAPC3, SNCAIP-AS3, SNHG11, SNHG12, SNHG17, SNHG19, SNHG31, SNHG5, SNHG7, SNORA16A, SNORA24B, SNORA80D, SNORD12C, SNORD15A, SNORD60, SNORD99, SNPH, SNRPD1, SNX10,
SNX2, SNX29, SNX30, SNX30-DT, SOCS4, SOD2, SORBS3, SOWAHC, SOX18, SOX8, SP110, SP3, SP7, SPAG9, SPATA1, SPATA12, SPATA17, SPATS2, SPCS3, SPECC1L, SPECC1L-ADORA2A, SPEG, SPIDR, SPIN1, SPINDOC,
SPINK13, SPINT2, SPMIP4, SPNS1, SPNS2, SPPL2A, SPRED3, SPRY1, SPRY2, SQSTM1, SRC, SRD5A3-AS1, SRGAP3, SRP14P3, SRPK2, SRRM1, SRRM2, SRRT, SSBP1, SSR4P1, SSX2IP, ST3GAL1, ST6GALNAC2, STAC, STAG2,
STAP2, STARD10, STARD3NL, STARD8, STAT1, STAT5A, STAT5B, STAU1, STEAP2, STEAP2-AS1, STIL, STIM1, STIP1, STK10, STK25, STOML1, STOX2, STRBP, STX16, STX16-NPEPL1, STX18, STX18-AS1, SUCLG1, SUSD3, SV2B,
SV2C, SVIP, SYCE3, SYNCRIP, SYNE2, SYNGR2, SYT4, SZT2, TAB2, TAF5L, TAFA2, TAFAZZIN, TAGAP-AS1, TAMM41, TAP1, TARS3, TAS1R1, TATDN1, TBC1D13, TBC1D15, TBC1D19, TBC1D2, TBCD, TBCK, TBL2,
TBPL1, TBX1, TBX18, TBX20, TCEA2, TCF12, TCP1, TDRD3, TEAD1, TECPR1, TEDC2-AS1, Telomerase-vert, TERC, TERF2, TEX38, TFDP1, TFEB, TGFB2, THOC3, THTPA, THUMPD2, THUMPD3, TIA1, TIFA, TINCR,
TINF2, TIPRL, TJP3, TKFC, TLE1, TLE3, TLE6, TLN1, TM2D3, TM7SF2, TM7SF3, TMBIM1, TMC5-AS1, TMC7, TMCO1, TMEM121, TMEM131, TMEM135, TMEM165, TMEM17, TMEM191B, TMEM192, TMEM198B, TMEM221, TMEM225B,
TMEM250, TMEM253, TMEM37, TMEM44, TMEM50B, TMEM70, TMSB10, TMTC3, TNFRSF10B-AS1, TNFRSF19, TNFRSF21, TNFSF12, TNFSF12-TNFSF13, TNIK, TNNI3, TNPO2, TNRC6B, TNRC6C, TNS2, TNS2-AS1, TOE1, TOM1L2, TOMM34, TOMM6, TOP3B,
TOR3A, TOX4, TP53BP2, TP53RK, TPD52L1, TPPP, TPRA1, TPRG1, TPT1, TRAF3IP2-AS1, TRAF7, TRAPPC6A, TRAPPC8, TRIB3, TRIM11, TRIM13, TRIM15, TRIM33, TRIM37, TRIM41, TRIM56, TRIO, TRIOBP, TRIP12, TRIP4,
TRIQK, TRMT1, TRMT2A, TRMT5, TRMT61B, TSC2, TSEN54, TSGA10, TSN, TSNARE1, TSPAN5, TSSC4, TTC1, TTC19, TTC33, TTC39A, TTC39C, TTC4, TTC6, TTC9C, TTLL7, TTLL9, TUB, TUBA1C, TUBB2A,
TUBGCP6, TWF1, TXLNG, TXNDC11, TXNDC16, TXNDC5, TXNL1, TXNL4A, TXNL4B, TXNRD1, TYMS, U47924.2, UBA2, UBAC2, UBAC2-AS1, UBE2A, UBE2D2, UBE2L5, UBE2L6, UBE2M, UBE2Q2P1, UBE2Q2P12, UBE3C, UBE3D, UBE4B,
UBIAD1, UBN1, UBXN1, UCK2, UFL1, ULK4, UNC13D, UNC50, UQCRFS1-DT, URB2, USF2, USP15, USP22, USP30, USP31, USP34, USP34-DT, USP43, USP54, USP9X, UTP4, UTS2B, VAPA, VAT1, VCF1,
VCF2, VDAC1, VDR, VGLL3, VIPAS39, VLDLR, VLDLR-AS1, VMA12, VMA21, VOPP1, VPS13A, VPS13D, VPS18, VPS33A, VPS36, VPS37B, VPS51, VRK3, VSNL1, VTA1, VXN, WASF1, WASF3, WASHC2A, WASHC3,
WDFY2, WDFY3, WDFY3-AS2, WDHD1, WDR11, WDR11-DT, WDR26, WDR3, WDR31, WDR36, WDR37, WDR45, WDR5, WDR53, WDR55, WDR5B, WDR5B-DT, WDR6, WDR7, WDR77, WDR81, WEE2-AS1, WFDC21P, WNK1, WNT5A,
WNT8A, WRAP53, WSB1, WTAP, WTIP, XPNPEP1, XPO5, XXYLT1, YAF2, YAP1, YAP1-DT, YJU2B, YKT6, YTHDF1, YWHAZ, Y_RNA, Z69706.1, Z82244.2, ZBED11, ZBED3, ZBED3-AS1, ZBED4, ZBTB1, ZBTB17, ZBTB20,
ZBTB25, ZBTB37, ZBTB38, ZC3H12C, ZC3H13, ZC3H6, ZCCHC14, ZCCHC2, ZDHHC14, ZDHHC17, ZDHHC18, ZEB2, ZEB2-AS1, ZFAND5, ZFAS1, ZFHX2, ZFHX3-AS1, ZFPL1, ZGRF1, ZKSCAN2, ZKSCAN2-DT, ZMIZ1, ZMIZ1-AS1, ZMYM5, ZNF10,
ZNF14, ZNF148, ZNF16, ZNF160, ZNF18, ZNF219, ZNF250, ZNF252P, ZNF263, ZNF271P, ZNF280B, ZNF280D, ZNF302, ZNF334, ZNF354A, ZNF391, ZNF398, ZNF425, ZNF428, ZNF433, ZNF433-AS1, ZNF451, ZNF496, ZNF500, ZNF518B,
ZNF536, ZNF543, ZNF561, ZNF561-AS1, ZNF587B, ZNF594, ZNF594-DT, ZNF596, ZNF598, ZNF608, ZNF609, ZNF621, ZNF638, ZNF664, ZNF696, ZNF7, ZNF736, ZNF76, ZNF860, ZNF878, ZNFX1, ZPR1, ZSCAN30, ZSWIM7, ZZZ3

Factor: ZNF189 (zinc finger protein 189)
